Organism: Homo sapiens
Source: Harmonizome dataset DGIdb Drug Targets 2026
Set type: drug
Association: protein-drug associations by data aggregation and curation
Measurement: association by data aggregation

Genes (15):
- PTPRD (protein tyrosine phosphatase receptor type D)
- THBS1 (thrombospondin 1)
- GHRL (ghrelin and obestatin prepropeptide)
- SLC2A1 (solute carrier family 2 member 1)
- LPL (lipoprotein lipase)
- GFAP (glial fibrillary acidic protein)
- HSPA4 (heat shock protein family A (Hsp70) member 4)
- PPARG (peroxisome proliferator activated receptor gamma)
- TRPM3 (transient receptor potential cation channel subfamily M member 3)
- TGFB1 (transforming growth factor beta 1)
- G6PD (glucose-6-phosphate dehydrogenase)
- NFE2L2 (NFE2 like bZIP transcription factor 2)
- YES1 (YES proto-oncogene 1, Src family tyrosine kinase)
- CYP2C9 (cytochrome P450 family 2 subfamily C member 9)
- CYP3A4 (cytochrome P450 family 3 subfamily A member 4)

Gene set: PIOGLITAZONE HYDROCHLORIDE
Link: https://dgidb.org/results?searchType=drug&searchTerms=PIOGLITAZONE HYDROCHLORIDE
